ZNF517 (zinc finger protein 517)
Homo sapiens, ChEA3 tissue library, lung

Content: genes co-expressed with the factor in samples of this tissue

Co-expressed genes (300):
LPO, ADAMTS7P4, AL022237.3, PRR23C, PCDH11X, RP11-487E1.2, AC008280.1, RP11-606M12.1, RP11-587D21.1, ZFTRAF1, FTLP17, FAM74A4, ARL5C, ARHGDIG, RP1-223H12.5, ZNF169, CASTOR3P, AL356585.1, AL356585.2, CABP1, NOS2P3, MARCHF9, ACTN4P2, RP1-272E8.1, MTA3,
RP11-16F15.2, C17orf75, SLC9A3P3, TIGD5, DNAJB7, TMEM105, RP11-972L6.2, RP11-316M21.9, RPL23AP73, EEF1GP5, IRF2BP1, ZNF425, SPTLC1P5, LRRC75B, AC096775.2, SPMIP3, CTD-2302E22.1, AC008914.1, TRAJ29, PLEKHH3, RPL36P2, OR7E26P, NRIP2, RP3-412A9.12, RP4-633I8.3,
TMEM101, RP11-641C17.2, SEC13P1, RPS27P15, FMO9P, EEF1A1P34, MAPT, RP11-173A6.2, CTB-75G16.1, TRAJ6, RPS19P1, RPL23AP59, AC004967.7, FBXO44, RPL5P10, RP11-25I15.1, PPIAP20, CIMIP5, RP1-228P16.7, TRAJ39, CH17-60O17.11, IGHVII-44-2D, AC004824.1, AC004824.2, RPL18AP8,
TMEM169, RP11-428J1.2, RHBDL2, TRAJ5, MPST, RP11-112N23.1, MYL6P5, RPL21P4, HOGA1, AC093106.4, FCSK, C2orf81, TPT1P9, RP4-595K12.1, NR1I3, ACTBP6, ZNF444, TRAJ33, SFXN5, RP11-298A10.1, AC105339.1, TRDJ2, RPL7P53, LHFPL5, CTD-2547L16.3,
AL691477.1, RPS12P23, SERPINA11, RP11-120B7.1, OPRD1, TRIM46, GNAI2P1, BOLA2P3, RPL21P8, RPL23AP30, RP3-423B22.5, ETF1P2, RPL21P10, RP11-50D9.1, ABCB8, DUXAP7, RP11-373E16.1, AC006386.1, AC012005.1, SNX15, ZIM3, CYP4F30P, MAP3K15, HRH4, AC073072.7,
RP3-406A7.3, IL12RB1, C8orf82, RP11-27M5.1, FAM161A, LRFN3, ZDHHC8BP, EIF3FP1, KCNA7, COL20A1, PKD1L2, TRBJ2-6, RPS7P14, MDS2, NINL, PEX11A, PPIAP9, RPL39P38, RP4-654H19.2, RPL31P63, RPL5P1, RPL7P13, RP3-455J7.3, RP11-134K1.2, RP11-810O3.2,
CFAP96, RP11-84O12.2, ZNF716, PSMC1P2, MAPK8IP2, SMTNL1, PCDHA9, CATSPER2, BSND, KRT18P51, DEMA1, TUBBP1, MYOM3, RP11-64D22.1, PARD6G, RP11-20O24.1, TAS2R4, NACAP2, ZIK1P1, GALNS, DPM3, RP11-15J10.8, DGKB, ZFPL1, OR6K1P,
AC110615.1, C1QTNF6, CNPY1, HNRNPA3P12, SCN11A, ELP2, LINC02210, ARHGAP42P5, NLRP2, CRIP1P4, B3GALT1, ARPC3P1, CTD-3006G17.2, RPL21P71, RP11-274E7.2, RPL37P2, ATG14, SLC47A2, NACAD, RPL9P7, HGFAC, GPR173, GRID2IP, PWWP2B, RASA4CP,
DNLZ, RP11-551L14.4, RPL9P32, SHCBP1L, RP11-613F7.1, CARNS1, FGF22, RPL21P39, MTND2P12, TMEM132B, CCDC197, RTEL1P1, CTD-2206N4.4, AC005154.7, RPL3P8, RPL23AP61, HINFP, RPS2P6, CTD-2542C24.2, COX20P1, RPSAP61, TMEM78, PRR19, RP11-543B16.1, LUZP6,
MNT, RPL21P17, CFL1P1, DECR2, RPL34P1, RPSAP3, AC005086.2, RPL22P11, RNPS1P1, RP11-480I12.9, TRIM74, AC072052.7, RPS15AP40, PPP1R37, RP11-366M4.1, EXTL3, FRMD1, ANKRD54, TERB2, RPS10P27, RP11-118H4.1, INGX, PANK1, AC004813.1, DNAJA1P2,
TBC1D17, FBXW10, TRBJ1-6, RP11-744D14.1, ZNF707, RPS7P10, AC112497.1, DNAJC1, SSPOP, CCDC77, GAPDHP73, TRPV1, RP11-440K22.1, EVX2, FOXI3, UROC1, CNN2P1, TMEM238, PNLIPRP1, TPD52L1, RP11-420H19.3, CDH18, MT2P1, RP11-106M7.4, GET4,
AC090804.1, FANCD2OS, CTC-281F24.3, ZBTB8OSP2, PLPP2, PTOV1, RPS27AP3, SLC35E1, RPS3AP47, HTR1D, MAP3K10, ARMC10P1, TRDJ3, RPS2P48, FAAP24, PSME2P2, UTP23, RPL12P33, HDIP1, AC005517.3, RP11-83J16.3, MGAT4EP, RP11-10G12.1, RP4-612B18.1, RD3
